# pantothenate kinase-associated neurodegeneration

Organism: Rattus norvegicus
Source: Rat Genome Database disease ontology annotations
Evidence codes: ISO sequence orthology

A neurodegeneration with brain iron accumulation that has material basis in autosomal recessive inheritance of mutation in the PANK2 gene on chromosome 20p13.

Genes annotated directly (4):
- Pank2 (pantothenate kinase 2): ISO from OMIM; ISO from ClinVar PMID:11479594; ISO from CTD PMID:14580665
- Snca (synuclein alpha): ISO PMID:10934140
- Sncb (synuclein, beta): ISO PMID:10934140
- Sncg (synuclein, gamma): ISO PMID:10934140

Identifier: DOID:3981
Synonyms: brain iron accumulation type I syndrome; Hallervorden Spatz disease; Hallervorden Spatz syndrome; Harp Syndrome; Hypoprebetalipoproteinemia, Acanthocytosis, Retinitis Pigmentosa, and Pallidal Degeneration; juvenile-onset neuroaxonal dystrophies
Parent terms: is a autosomal recessive disease; is a neurodegeneration with brain iron accumulation; is a movement disease; is a basal ganglia disease; is a Nervous System Heredodegenerative Disorders
